microRNA set: mir-1302
Species: Homo sapiens
Database: miEAA, miRBase Family precursor

microRNAs (11):
- hsa-mir-1302-5
- hsa-mir-1302-8
- hsa-mir-1302-1
- hsa-mir-1302-6
- hsa-mir-1302-3
- hsa-mir-1302-9
- hsa-mir-1302-7
- hsa-mir-1302-4
- hsa-mir-1302-11
- hsa-mir-1302-2
- hsa-mir-1302-10
